positive regulation of interleukin-6 production
Macaca mulatta, Gene Ontology annotations

Any process that activates or increases the frequency, rate, or extent of interleukin-6 production.

Identifier: GO:0032755
Synonyms: positive regulation of IL-6 production; up regulation of interleukin-6 production; up-regulation of interleukin-6 production; upregulation of interleukin-6 production
Parent terms: is a positive regulation of cytokine production; is a regulation of interleukin-6 production
Regulates: positively regulates interleukin-6 production
Aspect: biological process
Evidence codes: IBA biological aspect of ancestor; IEA electronic annotation; ISS sequence or structural similarity

Genes annotated directly (4):
- NOS2 (nitric oxide synthase 2): involved in, IEA; ISS
- LEP (leptin): involved in, IEA; ISS
- TLR9 (toll like receptor 9): involved in, IBA; IEA
- HYAL2 (hyaluronidase 2): involved in, IEA; ISS

Genes annotated directly: involved in, IEA (60):
- LAPTM5 (lysosomal protein transmembrane 5)
- RAB7B (RAB7B, member RAS oncogene family)
- AGER (advanced glycosylation end-product specific receptor)
- MAPK13 (mitogen-activated protein kinase 13)
- ISL1 (ISL LIM homeobox 1)
- TLR3 (toll like receptor 3)
- PYCARD (PYD and CARD domain containing)
- TLR2 (toll like receptor 2)
- EREG (epiregulin)
- IL16 (interleukin 16)
- CD74 (CD74 molecule)
- IL17A (interleukin 17A)
- F2R (coagulation factor II thrombin receptor)
- TLR4 (toll like receptor 4)
- IL17D (interleukin 17D)
- APP (amyloid beta precursor protein)
- LPL (lipoprotein lipase)
- POU2F2 (POU class 2 homeobox 2)
- POU2AF1 (POU class 2 homeobox associating factor 1)
- TRPV4 (transient receptor potential cation channel subfamily V member 4)
- CYBA (cytochrome b-245 alpha chain)
- MYD88 (MYD88 innate immune signal transduction adaptor)
- TGFB1 (transforming growth factor beta 1)
- IL6R (interleukin 6 receptor)
- DHX35 (DEAH-box helicase 35)
- F6W2A6
- SPHK2 (sphingosine kinase 2)
- SYK (spleen associated tyrosine kinase)
- ARHGEF2 (Rho/Rac guanine nucleotide exchange factor 2)
- DHX9 (DExH-box helicase 9)
- SCIMP (SLP adaptor and CSK interacting membrane protein)
- TLR1 (toll like receptor 1)
- SELENOK (selenoprotein K)
- LBP (lipopolysaccharide binding protein)
- NOD2 (nucleotide binding oligomerization domain containing 2)
- C1QTNF4 (C1q and TNF related 4)
- CARD9 (caspase recruitment domain family member 9)
- LILRA5 (leukocyte immunoglobulin like receptor A5)
- F2RL1 (F2R like trypsin receptor 1)
- INAVA (innate immunity activator)
- IFNG (interferon gamma)
- CLEC7A (C-type lectin domain containing 7A)
- IL17RC (interleukin 17 receptor C)
- IL17RA (interleukin 17 receptor A)
- RIGI (RNA sensor RIG-I)
- AIF1 (allograft inflammatory factor 1)
- PLCG2 (phospholipase C gamma 2)
- RIPK2 (receptor interacting serine/threonine kinase 2)
- SETD4 (SET domain containing 4)
- IL6 (interleukin 6)
- IL1RAP (interleukin 1 receptor accessory protein)
- HMGB1 (high mobility group box 1)
- MAVS (mitochondrial antiviral signaling protein)
- NLRP10 (NLR family pyrin domain containing 10)
- WNT5A (Wnt family member 5A)
- TIRAP (TIR domain containing adaptor protein)
- TNFSF4 (TNF superfamily member 4)
- TNF (tumor necrosis factor)
- IL17F (interleukin 17F)
- IL1B (interleukin 1 beta)

Genes annotated directly: involved in, IBA (4):
- TLR7 (toll like receptor 7)
- HSPD1 (heat shock protein family D (Hsp60) member 1)
- TLR8 (toll like receptor 8)
- LOC693438 (heat shock 60kDa protein 1 (chaperonin)-like)
